Relations of Homo sapiens ARL17B in curated interaction databases, through Pathway Commons

ARL17B interacts with C3orf52 (BioGRID) [PMID 33961781]; CX3CL1 (BioGRID) [PMID 33961781]; DDX39A (BioGRID) [PMID 32393512]; FTL (BioGRID) [PMID 33961781]; GGT7 (BioGRID) [PMID 33961781]; HNF1A (BIND) [PMID 14988562]; HNF4A (BIND) [PMID 14988562]; KCNA2 (BioGRID) [PMID 33961781]; KCNE3 (BioGRID) [PMID 33961781]; LHFPL2 (BioGRID) [PMID 33961781]; MICB (BioGRID) [PMID 33961781]; PCDH10 (BioGRID) [PMID 33961781]; PIPSL (BioGRID) [PMID 33961781]; RNF149 (BioGRID) [PMID 33961781]; RNF19B (IntAct/BioGRID) [PMID 28514442]; SLC31A1 (BioGRID) [PMID 33961781]; TMEM74 (BioGRID) [PMID 33961781]; TSPAN3 (BioGRID) [PMID 26186194, 33961781].